# negative regulation of phosphate metabolic process

Organism: Macaca mulatta
Source: Gene Ontology annotations
Aspect: biological process
Evidence codes: IEA electronic annotation

Any process that stops, prevents, or reduces the frequency, rate or extent of the chemical reactions and pathways involving phosphates.

Genes annotated directly (1):
- EPM2A (EPM2A glucan phosphatase, laforin): involved in, IEA

Further genes annotated to more specific terms (6):
ADIPOQ AIDA ERRFI1 INPP5K PPIA THY1

Identifier: GO:0045936
Synonyms: down regulation of phosphate metabolic process; down-regulation of phosphate metabolic process; downregulation of phosphate metabolic process; negative regulation of phosphate metabolism
Parent terms: is a negative regulation of metabolic process
Regulates: negatively regulates phosphate-containing compound metabolic process
Child terms with annotated genes: negative regulation of dephosphorylation (1); negative regulation of phosphorylation (5)
